X-linked severe congenital neutropenia
Drosophila melanogaster, Alliance of Genome Resources disease annotations

A severe congenital neutropenia that has material basis in hemizygous activating mutation in WAS on chromosome Xp11.23.

Identifier: DOID:0112128
Synonyms: SCNX; XLN
Parent terms: is a severe congenital neutropenia; is a X-linked recessive disease
Evidence codes: IEA electronic annotation

Associated genes (1):
- WASp (WASp): implicated via orthology, IEA based on WAS (Hsa)
